Organism: Homo sapiens
Source: Alliance of Genome Resources disease annotations
Evidence codes: IAGP association of genotype and phenotype; IEA electronic annotation

Associated genes (1):
- PHF6 (PHD finger protein 6): implicated, IAGP | implicated via orthology, IEA based on Phf6 (Mmu)

Disease: Borjeson-Forssman-Lehmann syndrome
An X-linked disease that is characterized by intellectual disability, truncal obesity, seizures, hypogonadism, developmental delay, distinctive facial features, tapered fingers and short toes and has material basis in X-linked recessive inheritance of mutations in the PHF6 gene.
Identifier: DOID:0050681
Synonyms: BFLS; BORJ; Borjeson syndrome; intellectual deficiency-epilepsy-endocrine disorders syndrome; mental deficiency, epilepsy and endocrine disorders; mental retardation, epilepsy, and endocrine disorder
Parent terms: is a syndromic X-linked intellectual disability; is a X-linked recessive disease; is a epilepsy; is a hypogonadism; is a syndrome; is a Growth Disorders; is a obesity
